Organism: Homo sapiens
Source: Probes & Drugs

Targets (4):
- ADRA2C (adrenoceptor alpha 2C): antagonist; biochemical pActivity 7.89
- DRD2 (dopamine receptor D2): antagonist; biochemical pActivity 6.92
- HTR2A (5-hydroxytryptamine receptor 2A): antagonist; biochemical pActivity 8.51
- HTR7 (5-hydroxytryptamine receptor 7): inverse agonist; biochemical pActivity 8.05

Compound: EGIS-11150
